Organism: Drosophila melanogaster
Source: Gene Ontology annotations
Aspect: molecular function
Evidence codes: IBA biological aspect of ancestor

Genes annotated directly (1):
- Nrx-1 (Neurexin 1): enables, IBA

GO term: neuroligin family protein binding
Binding to a member of the neuroligin protein family, neuronal cell surface proteins that mediate synapse formation.
Identifier: GO:0097109
Parent terms: is a signaling receptor binding
